Transcription factor: ZFPM1 (zinc finger protein, FOG family member 1)
Species: Homo sapiens
Database: ChEA3 tissue library, breast
Content: genes co-expressed with the factor in samples of this tissue

Co-expressed genes (300):
ZBTB7A, ZNF579, NPRL3, PPP1R37, CNNM3, MAMDC4, ZC3H18, JMJD8, FUZ, SPOUT1, SOX12, P2RY11, FBRSL1, GFER, TRMT61A, ZNF777, BRICD5, CTU1, C8orf82, ZNF837, RP4-583P15.15, CBARP, RABL6, MED16, FBXL19,
MAP3K11, STK11, EPN1, SCAF1, ZNF865, ZNF467, ZNF653, BRF1, RAB11FIP3, TEDC1, RNPEPL1, SLC2A4RG, DOC2A, PELP1, LRCH4, RBBP8NL, ECI1, IRF2BP1, UQCC3, TNRC18, GET4, ZNF282, ZSWIM9, PAK4, XRCC1,
LMF1, ZNF205, TBL3, FZR1, TAF1C, ALDH16A1, ZNF213, PIAS4, YIPF2, RABEP2, RNF126, SPATA2L, NPDC1, AMDHD2, TBC1D10B, ANKRD9, NUDT22, PGAP6, PEX10, MXD4, MBD3, RFX1, ZC3H4, TLE5, SNAPC4,
ZNF497, BICRA, ABHD17A, KCTD13, FAM234A, PACS2, NPEPL1, RAD9A, MARCHF9, FIZ1, TP53I13, ZNF668, SSBP4, CFAP410, SURF6, VPS9D1, TKFC, LRP3, CHLSN, TMEM161A, BRD3, PYCR3, MPND, ZNF316, MED25,
SFSWAP, DUS1L, NSMF, KMT5C, SH3GLB2, PCYT2, ZNF628, ASB16, PNKP, RAI1, UBALD1, SF3A2, TAF10, ABHD16B, SLC35H1, WDR24, DNASE1, PIGQ, ZNRD2, AGAP3, ABCA2, HOXC9, PHKG1, AP5Z1, TCF25,
VARS2, RBM10, BTBD2, FBXW5, PTOV1, TEN1-CDK3, RCE1, DMWD, ATG4B, SAMD1, SIX5, CTD-2192J16.22, CHCHD5, TELO2, THAP3, OGFR, ZNF768, URAHP, RTEL1-TNFRSF6B, ADAT3, MXD3, ASL, SPPL2B, MACROD1, RHOT2,
CAMSAP3, ZC3H3, IDUA, CTBP1, VPS51, MIER2, FBXL8, ATP13A1, MTA1, SLC26A1, CAPN10, TECPR1, LMTK3, GTF2IP13, FBXO46, PRR12, BCKDK, INTS1, ALKBH7, POLD4, CLCN7, PLEKHH3, TMEM223, SAMD10, ANKRD11,
DRC4, FOXP1, PRRT3, CCDC61, TRMT2A, CHMP1A, LENG1, CACFD1, ARMC5, ZNF276, PWWP2B, ZNF646, NDUFA3, MIB2, GPR62, CRIP2, EHMT2, METRN, SMARCA4, HPS1, H1-10, ANAPC2, PPP1R12C, RHPN1, DIPK1B,
PPP1R16A, FRS3, MMP17, C1orf35, FASTK, TAF6L, POLRMT, FAAP100, GCDH, ASLP1, RBM42, TMEM259, LIME1, GPR137, D2HGDH, LCAT, RP11-694O4.1, PHLDA3, TUT1, THTPA, TNK2, KMT2B, RAB40C, TTC28, DGAT1,
PRRT2, MCRIP2, WBP1, CC2D1A, PIK3R2, ATG4D, ALKBH4, ZFTRAF1, NOXA1, TIMM13, FKBP8, WIPF3, MMP24, AJM1, SLC25A11, FLYWCH1, TMEM175, GLI4, FBRS, RP11-356M20.2, LZTS2, ME2, BAIAP3, SLX1A, DCAF15,
MRPS11, BCAR1, CCR10, SYCE1L, FDX2, OBSL1, CAPN15, TCEA2, WDR13, ZNF784, MGRN1, CATSPERH, URM1, CCDC137, GARIN2, ACAP3, MLLT3, ZNF444, PRR36, PPARA, RNF31, CLASRP, LRRC56, ZNF787, USP42,
TMEM86B, HDAC10, LMOD3, SPRN, GAA, RP11-315D16.2, MAPK8IP3, AKAP17A, TREH, ASPSCR1, SLC25A29, CTU2, DPP7, LTBP3, MYL5, NAA60, CARM1, GRK2, PIDD1, PLCE1, RNF168, GRAMD1A, SGSM2, LRFN3, SLC19A1
